# positive regulation of hepatocyte proliferation (GO:2000347)

Organism: Homo sapiens
Source: miEAA, GO Annotations indirect mature

microRNAs (72):
hsa-miR-197-3p hsa-miR-939-5p hsa-miR-6836-5p hsa-miR-320b hsa-miR-762 hsa-miR-608 hsa-miR-155-5p hsa-miR-4700-5p hsa-miR-6808-5p hsa-miR-3126-5p hsa-miR-4667-5p hsa-miR-5787 hsa-miR-4456 hsa-miR-4283 hsa-miR-6824-5p hsa-miR-6862-5p hsa-miR-1324 hsa-miR-125a-3p hsa-miR-8089 hsa-miR-625-3p hsa-miR-6875-5p hsa-miR-214-3p hsa-miR-4253 hsa-miR-6756-5p hsa-miR-4731-5p
hsa-miR-3714 hsa-let-7c-5p hsa-miR-3175 hsa-miR-940 hsa-miR-6789-5p hsa-miR-3150a-3p hsa-miR-541-3p hsa-miR-4278 hsa-miR-6769b-5p hsa-miR-6873-5p hsa-miR-124-3p hsa-miR-4763-3p hsa-miR-320a-3p hsa-miR-92a-2-5p hsa-miR-1343-5p hsa-miR-4429 hsa-miR-17-5p hsa-miR-127-3p hsa-miR-320c hsa-miR-185-3p hsa-miR-9-3p hsa-miR-6763-5p hsa-miR-4468 hsa-miR-93-5p hsa-miR-1207-5p
hsa-miR-6132 hsa-miR-4489 hsa-miR-6766-5p hsa-miR-4651 hsa-miR-3151-5p hsa-miR-4505 hsa-miR-6782-5p hsa-miR-4498 hsa-miR-30a-3p hsa-miR-6769a-5p hsa-miR-4492 hsa-miR-6825-5p hsa-miR-4761-3p hsa-miR-3166 hsa-miR-6893-5p hsa-miR-654-5p hsa-miR-605-3p hsa-miR-92b-3p hsa-miR-5001-5p hsa-miR-1229-3p hsa-miR-7845-5p hsa-miR-320d
